Disease: secondary Parkinson disease
Species: Drosophila melanogaster
Database: Alliance of Genome Resources disease annotations
Description: Conditions which feature clinical manifestations resembling primary Parkinson's disease that are caused by a known or suspected condition. Examples include parkinsonism caused by vascular injury, drugs, trauma, toxin exposure, neoplasms, infections and degenerative or hereditary conditions. Clinical features may include bradykinesia, rigidity, parkinsonian gait, and masked facies. In general, tremor is less prominent in secondary parkinsonism than in the primary form. (From Joynt, Clinical Neurology, 1998, Ch38, pp39-42)
Identifier: DOID:13548
Synonyms: atherosclerotic parkinsonism; disorder presenting primarily with parkinsonism; secondary Parkinson's disease; secondary parkinsonism; Secondary Vascular Parkinson's Disease; secondary vascular Parkinson disease
Parent terms: is a Parkinsonism; is a neurodegenerative disease
Evidence codes: IEA electronic annotation

Associated genes (1):
- CG14903 (uncharacterized protein): implicated via orthology, IEA based on PTRHD1 (Hsa)
